Organism: Caenorhabditis elegans
Source: Alliance of Genome Resources curated wild-type expression

Genes expressed here (3):
- egl-18 (Putative transcription factor egl-18): (Nematoda Life Stage, in situ reporter) PMID:11532911
- elt-6 (Transcription factor elt-6): (Nematoda Life Stage, in situ reporter) PMID:11532911
- ten-1 (EGF-like domain-containing protein;Teneurin-1;Tox-GHH domain-containing protein): (Nematoda Life Stage, in situ reporter) PMID:15936327

Structure: ABplppapaaa
embryonic cell
Identifier: WBbt:0006550
Parent terms: is a embryonic cell
